Disease: X-linked chondrodysplasia punctata 2
Species: Mus musculus
Database: Alliance of Genome Resources disease annotations
Description: A chondrodysplasia puncata that has material basis in mutation in the gene encoding delta(8)-delta(7) sterol isomerase emopamil-binding protein on chromosome Xp11.
Identifier: DOID:0080352
Synonyms: CDPX2; CDPXD; Conradi-Hunermann-Happle Syndrome; Conradi Hunermann Syndrome; Conradi Hünermann Happle syndrome; Conradi Hünermann Syndrome
Parent terms: is a X-linked dominant disease; is a chondrodysplasia punctata
Child terms with annotated genes: chondrodysplasia with platyspondyly, distinctive brachydactyly, hydrocephaly, and microphthalmia (1)
Evidence codes: IEA electronic annotation

Associated genes (1):
- Ebp (EBP cholestenol delta-isomerase): implicated via orthology, IEA based on EBP (Hsa)

Further genes annotated to more specific terms (1):
- Hdac6 (histone deacetylase 6)
